Gene list: LINC01309
Species: Homo sapiens
Database: Enrichr library lncHUB lncRNA Co-Expression
Set type: genes whose expression correlates most with the named gene across public RNA-seq samples
Resource: https://amp.pharm.mssm.edu/lnchub/

Genes (100):
KBTBD8 TLR10 CD27 CCDC195 MS4A1 CARMIL2 IL40 BCL2A1 CARD11 GNGT2 CD79A RPLP2 EED GCSAM SH2B2 BFSP2 TNFRSF13B PAX5 AICDA IFNW1 PTPRCAP IRF8 P2RX5 MCOLN2 MIXL1
CSK SLC25A19 IRAG2 SERPINA9 ZC3H12D RGS13 PLA2G2D SEPTIN1 FCRL3 WAS LSM8 FCER2 NFKBID LPXN DNAJC5B ZNF124 CORO1A IL21R CD19 CORO1B GPR18 HLA-DOB CNR2 FERMT3 MTMR14
RHOH CD83 BORCS8-MEF2B BATF STAG3 LDHAL6B OR13H1 CD180 MEF2B POU2AF1 BLK CXCR5 CLECL1 MAP4K1 GTSF1 CD79B NLRP4 GALNTL5 SP140 MAGEB6B SASH3 LTA ARHGAP25 CCL17 VPREB3
CD72 ASMT NCF1 TNFRSF13C CD80 HCLS1 TLR9 SIT1 BIK SPMIP7 BTK SHISAL2A ELL3 FCRL5 CACNB4 ISG20 FAM194C POU2F2 DTX1 KLHL6 CD22 OR8H3 LIMD2 CD40 EBI3
